Organism: Homo sapiens
Source: SynGO expert annotations, shown on human orthologs

Genes annotated directly (19):
- AGAP1 (ArfGAP with GTPase domain, ankyrin repeat and PH domain 1): (Cultured neurons, Over-expression, RNAi / shRNA, Confocal) PMID 27713690
- ANK3 (ankyrin 3): (Cultured neurons, Over-expression, Super resolution, Confocal) PMID 25374361
- CAMKV (CaM kinase like vesicle associated): (Intact tissue, Cultured neurons, RNAi / shRNA, Antibody, Confocal, Whole-cell patch clamp, Field recordings) PMID 27796283
- CD44 (CD44 molecule (IN blood group)): (Cultured neurons, RNAi / shRNA, Antagonist / agonist, Confocal, FRET) PMID 27798233
- CDC42 (cell division cycle 42): (Cultured neurons, RNAi / shRNA, Two-photon microscopy) PMID 21423166
- CHMP2B (charged multivesicular body protein 2B): (Intact tissue, RNAi / shRNA, Over-expression, Confocal, Whole-cell patch clamp) PMID 25698751
- EGLN1 (egl-9 family hypoxia inducible factor 1): (Intact tissue, Cultured neurons, Genetic transformation, RNAi / shRNA, Antibody, Confocal, Western blot, Biochemical fractionation) PMID 26972007
- GSK3B (glycogen synthase kinase 3 beta): (Intact tissue, Cultured neurons, RNAi / shRNA, Over-expression, Confocal, Whole-cell patch clamp) PMID 23864697
- MRTFA (myocardin related transcription factor A): (Cultured neurons, RNAi / shRNA, Confocal) PMID 29335431
- MRTFB (myocardin related transcription factor B): (Cultured neurons, RNAi / shRNA, Confocal) PMID 29335431
- MYO5B (myosin VB): (Cultured neurons, RNAi / shRNA, Confocal) PMID 18984164
- NF1 (neurofibromin 1): (Intact tissue, Over-expression, Antagonist / agonist, Two-photon microscopy, Whole-cell patch clamp, FRET) PMID 24431436
- PDXP (pyridoxal phosphatase): (Intact tissue, Genetic transformation, Microscopy, IP + WB/MSMS) PMID 27212638
- PHACTR1 (phosphatase and actin regulator 1): (Cultured neurons, Over-expression, Confocal) PMID 32975518
- RAPGEF2 (Rap guanine nucleotide exchange factor 2): (Cultured neurons, Intact tissue, Antibody, Over-expression, Confocal, IP + WB/MSMS, Western blot) PMID 26490870
- RHOA (ras homolog family member A): (Intact tissue, Over-expression, Two-photon microscopy) PMID 21423166
- RHOB (ras homolog family member B): (Cultured neurons, Genetic transformation, Confocal, Field recordings) PMID 20203211
- STRN (striatin): (Cultured neurons, RNAi / shRNA, Over-expression, Confocal) PMID 29802198
- STRN4 (striatin 4): (Cultured neurons, RNAi / shRNA, Over-expression, Confocal) PMID 28442576

Synaptic term: regulation of modification of postsynaptic structure
Identifier: GO:0099159
Parent terms: under modification of postsynaptic structure
